Organism: Homo sapiens
Source: miEAA, GO Annotations indirect mature

microRNAs (103):
hsa-miR-6740-3p, hsa-miR-6765-5p, hsa-miR-4526, hsa-miR-4650-3p, hsa-miR-4668-5p, hsa-miR-548g-5p, hsa-miR-19b-3p, hsa-miR-3929, hsa-miR-548f-5p, hsa-miR-6754-3p, hsa-miR-6508-5p, hsa-miR-329-3p, hsa-miR-218-5p, hsa-miR-513a-5p, hsa-miR-4533, hsa-miR-3184-5p, hsa-miR-933, hsa-miR-551b-5p, hsa-miR-6782-5p, hsa-miR-93-5p, hsa-miR-4424, hsa-miR-6745, hsa-miR-216a-3p, hsa-miR-188-3p, hsa-miR-140-3p,
hsa-miR-3660, hsa-miR-656-3p, hsa-miR-362-3p, hsa-miR-8066, hsa-miR-511-5p, hsa-miR-5093, hsa-miR-4451, hsa-miR-4536-5p, hsa-miR-4735-5p, hsa-miR-3202, hsa-miR-6884-5p, hsa-miR-708-3p, hsa-miR-589-3p, hsa-miR-19a-3p, hsa-miR-519d-3p, hsa-miR-6075, hsa-miR-558, hsa-miR-155-5p, hsa-miR-106b-5p, hsa-miR-8067, hsa-miR-5186, hsa-miR-4487, hsa-miR-6832-5p, hsa-miR-4528, hsa-miR-6738-5p,
hsa-miR-4651, hsa-miR-4796-3p, hsa-miR-144-3p, hsa-miR-608, hsa-miR-4478, hsa-miR-20a-5p, hsa-miR-3190-3p, hsa-miR-17-5p, hsa-miR-1304-5p, hsa-miR-128-3p, hsa-miR-6734-5p, hsa-miR-651-3p, hsa-miR-20b-5p, hsa-miR-7844-5p, hsa-miR-423-5p, hsa-miR-3188, hsa-miR-8077, hsa-miR-7156-3p, hsa-miR-16-5p, hsa-miR-3153, hsa-miR-548aw, hsa-miR-3529-5p, hsa-miR-4645-3p, hsa-miR-3649, hsa-miR-335-3p,
hsa-miR-27b-3p, hsa-miR-2467-5p, hsa-miR-484, hsa-miR-4682, hsa-miR-4293, hsa-miR-4428, hsa-miR-3975, hsa-miR-6837-3p, hsa-miR-6739-5p, hsa-miR-873-5p, hsa-miR-548aj-5p, hsa-miR-450a-1-3p, hsa-miR-3160-3p, hsa-miR-1914-3p, hsa-miR-548x-5p, hsa-miR-6733-5p, hsa-miR-485-5p, hsa-miR-1252-3p, hsa-miR-5588-3p, hsa-miR-5194, hsa-miR-4433a-5p, hsa-miR-363-5p, hsa-miR-412-3p, hsa-miR-27a-3p, hsa-miR-3681-3p,
hsa-miR-1468-3p, hsa-miR-379-5p, hsa-miR-186-5p

microRNA set: response to L-glutamate (GO:1902065)
